Organism: Homo sapiens
Source: miEAA, GO Annotations indirect mature

microRNAs (56):
- hsa-miR-1233-5p
- hsa-miR-1238-3p
- hsa-miR-124-3p
- hsa-miR-1273h-5p
- hsa-miR-149-3p
- hsa-miR-149-5p
- hsa-miR-155-3p
- hsa-miR-16-5p
- hsa-miR-24-3p
- hsa-miR-26b-5p
- hsa-miR-30b-3p
- hsa-miR-30c-1-3p
- hsa-miR-30c-2-3p
- hsa-miR-3122
- hsa-miR-3178
- hsa-miR-3198
- hsa-miR-335-5p
- hsa-miR-3689a-3p
- hsa-miR-3689b-3p
- hsa-miR-3689c
- hsa-miR-383-3p
- hsa-miR-3913-5p
- hsa-miR-3937
- hsa-miR-4284
- hsa-miR-4309
- hsa-miR-4464
- hsa-miR-4486
- hsa-miR-4493
- hsa-miR-4505
- hsa-miR-4508
- hsa-miR-450a-1-3p
- hsa-miR-4514
- hsa-miR-4645-5p
- hsa-miR-4653-3p
- hsa-miR-4673
- hsa-miR-4692
- hsa-miR-4728-5p
- hsa-miR-4748
- hsa-miR-4755-3p
- hsa-miR-5787
- hsa-miR-605-3p
- hsa-miR-6126
- hsa-miR-6513-5p
- hsa-miR-670-3p
- hsa-miR-6779-5p
- hsa-miR-6780a-5p
- hsa-miR-6785-5p
- hsa-miR-6788-5p
- hsa-miR-6799-5p
- hsa-miR-6808-5p
- hsa-miR-6883-5p
- hsa-miR-6893-5p
- hsa-miR-7106-5p
- hsa-miR-7977
- hsa-miR-887-5p
- hsa-miR-940

microRNA set: negative regulation of cytokine-mediated signaling pathway (GO:0001960)
